microRNA set: ionotropic glutamate receptor complex (GO:0008328)
Species: Rattus norvegicus
Database: miEAA, GO Annotations indirect mature

microRNAs (1):
- rno-miR-181a-5p
